GO term: terminal bouton
Species: Bos taurus
Database: Gene Ontology annotations
Description: Terminal inflated portion of the axon, containing the specialized apparatus necessary to release neurotransmitters. The axon terminus is considered to be the whole region of thickening and the terminal bouton is a specialized region of it.
Identifier: GO:0043195
Synonyms: bouton; presynaptic bouton; synaptic bouton; terminal button
Parent terms: is a presynapse; part of axon terminus
Aspect: cellular component
Evidence codes: IBA biological aspect of ancestor; IEA electronic annotation; ISA sequence alignment; ISS sequence or structural similarity

Genes annotated directly (6):
- GHRH (growth hormone releasing hormone): located in, IEA | is active in, IBA
- AAK1 (AP2 associated kinase 1): located in, ISS
- LRRK2 (leucine rich repeat kinase 2): located in, IEA
- NTRK2 (neurotrophic receptor tyrosine kinase 2): located in, IEA
- SYP (synaptophysin): located in, IEA
- KCNMA1 (potassium calcium-activated channel subfamily M alpha 1): located in, ISA PMID:8973172

Genes annotated directly: is active in, IBA (14):
- CALB2 (calbindin 2)
- AP3D1 (adaptor related protein complex 3 subunit delta 1)
- CPLX4 (complexin 4)
- OPHN1 (oligophrenin 1)
- NAPA (NSF attachment protein alpha)
- CPLX3 (complexin 3)
- CPLX1 (complexin 1)
- CALB1 (calbindin 1)
- SLC18A2 (solute carrier family 18 member A2)
- PRSS12 (serine protease 12)
- SLC18A3 (solute carrier family 18 member A3)
- CPLX2 (complexin 2)
- NAPB (NSF attachment protein beta)
- SCGN (secretagogin, EF-hand calcium binding protein)
